Transcription factor: ZNF239 (zinc finger protein 239)
Species: Homo sapiens
Database: ChEA3 tissue library, liver
Content: genes co-expressed with the factor in samples of this tissue

Co-expressed genes (300):
TMEM185B, ISG20L2, DENR, RTL6, LDOC1, ZNF300, NCDN, SLC52A2, CCDC6, ABCF2, RAN, ZBTB9, PFKM, PRKCI, RBM3, CCT3, SMARCD1, SLC35F3, SPIN1, MPP3, MCIDAS, NUP62, CFAP184, C1orf216, GAL,
FGD1, PSME3, CCT5, KIAA1549, SPDL1, SLC38A1, DLG3, CCDC102A, C8orf33, RP11-989E6.13, CCT6A, NETO2, TRIM32, BAK1, ZNF213, YKT6, SYNC, PRDM4, YWHAQ, PABPC1, FSCN2, CNNM4, ULBP3, PPP2CA, HDAC2,
ILF2, KCTD5, CIZ1, COMMD2, TRERF1, PRAF2, MTCL1, SLC41A3, TPD52L2, RAB35, ZNF623, HNRNPA0, RPL8, SNX12, MCRS1, LIMA1, PHC1P1, FTSJ1, NIPA2, DCUN1D5, MARS1, EPPK1, VPS33A, MEAK7, MAP4,
SLC3A2, ENAH, GARS1, PPIA, SPSB2, TMEM243, RP11-622C24.1, LIMK1, TMEM237, TRMT6, DCAF13, IPO7, RP11-1166P10.1, SPATS2, STIP1, BTBD3, MEIS3P1, GTF3C4, CEP72, EYA4, EIF4G2, DBN1, RUSC1, CHD3, GNPDA1,
DUSP12, NABP2, GBA1LP, RPLP0, STRAP, YWHAG, SCRN1, APEX2, SLC39A6, NEK11, HSF2BP, FZD2, CDK16, MMP17, NELFE, ADO, RAI1, UTP14A, STAMBPL1, ARF3, RNF4, KCTD10, TLCD1, PYGB, PKM,
NSMAF, ZNF74, COLGALT1, ANAPC7, ZNF668, DNAJC14, DBR1, MTMR1, UBE2Z, NCS1, GPRIN1, CCZ1, C5orf22, TRIP13, PIP4K2C, TPM3, P3H4, ZBTB26, TSN, AC018641.7, GLI2, ZNF319, MAPRE1, CSTF2T, PPM1G,
FZD6, GTPBP4, MEX3A, PACS1, CDR2L, SIX4, HMGN1, ANKS6, USP14, HPS6, MED22, PIGW, AP2B1, RNF182, APEX1, EIF5A2, MSL3B, CDK4, TEAD2, SLC7A1, URB2, GTF2E1, RPS2, SYS1-DBNDD2, ARHGEF2,
CBX1, HNRNPF, IMPDH1, RPS6KA4, OLFML2A, TBC1D28, GSDME, ASB6, C5orf34, MCU, MED20, ANKRD52, TP53BP1, RHEB, FLNA, RAD1, POPDC3, TMEM117, EEF1G, EIF3H, GLIS1, RP11-73M18.2, RP11-178C3.8, PLEKHG4, NONO,
HMGN4, BOD1, RUVBL1, UCK2, NSUN5, RAB34, PFN2, BCL9, PRPF4, NELFB, ZNF701, HMGXB3, RBM15B, RPL6, CENPVL1, RP11-141O19.1, ZBTB12, HTATSF1, C4orf46, RNF212, FGF2, TRIM37, UBE2S, TSR1, NFXL1,
MKRN2, GYG1, HENMT1, XPOT, MYO10, NIP7, DESI2, TLCD5, RARG, NRIP3, CCT8, PPIH, RNASEH2A, ZNF384, NPM1P36, TANC2, PDAP1, PRCC, CTNNA1, LRFN4, ENOPH1, NIPA1, SERTAD4, MTCL2, TSSK5P,
ZNF532, DDX31, LSM4, PLXNA1, SET, FOXE1, FLII, DVL2, POLR3C, PPDPF, MB21D2, PODXL2, NOLC1, KDM5B, TAF6, RNPS1, COL6A4P1, HNRNPUL1, PLP2, BZW2, KHDRBS1, GTF2IRD1, BRMS1, ZDHHC7, KRT80,
PIEZO1, ANO10, NCOA6, RRS1, DEGS1, SLC1A5, STMN1, CAPRIN1, GPR156, CFL1, PHF21B, ELF4, SLC25A14, CCDC51, RHBDF1, DLG5, FZD7, TMEM79, PIGS, PIP5K1C, TTC9C, PSMD2, AKIP1, ATP1B3, CS
